lipid catabolic process (GO:0016042)
Homo sapiens, miEAA, GO Annotations indirect mature

microRNAs (248):
hsa-miR-6794-3p, hsa-miR-1304-3p, hsa-miR-4435, hsa-miR-3664-3p, hsa-miR-6843-3p, hsa-miR-4688, hsa-miR-3919, hsa-miR-155-5p, hsa-miR-3190-5p, hsa-miR-6738-3p, hsa-miR-3160-5p, hsa-miR-6743-5p, hsa-miR-6852-3p, hsa-miR-371a-5p, hsa-miR-339-5p, hsa-miR-6844, hsa-miR-6749-3p, hsa-miR-4709-3p, hsa-miR-148b-3p, hsa-miR-4252, hsa-miR-4755-5p, hsa-miR-4699-5p, hsa-miR-767-5p, hsa-miR-5197-3p, hsa-miR-378a-5p,
hsa-miR-8083, hsa-miR-611, hsa-miR-16-5p, hsa-miR-5006-3p, hsa-miR-5088-3p, hsa-miR-6780b-3p, hsa-miR-4430, hsa-miR-7107-5p, hsa-miR-6800-3p, hsa-miR-25-5p, hsa-miR-6867-5p, hsa-miR-5694, hsa-miR-548m, hsa-miR-6824-5p, hsa-miR-4287, hsa-miR-6821-3p, hsa-miR-1915-3p, hsa-miR-6729-3p, hsa-miR-665, hsa-miR-6884-5p, hsa-miR-548e-3p, hsa-miR-6804-3p, hsa-miR-5007-5p, hsa-miR-216b-5p, hsa-miR-4514,
hsa-miR-6506-5p, hsa-miR-6864-3p, hsa-miR-219b-3p, hsa-miR-623, hsa-miR-29a-3p, hsa-miR-4780, hsa-miR-6766-3p, hsa-miR-433-5p, hsa-miR-6818-5p, hsa-miR-512-5p, hsa-miR-574-5p, hsa-miR-411-5p, hsa-miR-5692a, hsa-miR-8055, hsa-miR-30d-3p, hsa-miR-3922-3p, hsa-miR-3663-5p, hsa-miR-4524b-3p, hsa-miR-214-5p, hsa-miR-6813-5p, hsa-miR-211-5p, hsa-miR-150-5p, hsa-miR-874-5p, hsa-miR-3929, hsa-miR-6809-3p,
hsa-miR-335-5p, hsa-miR-216a-5p, hsa-miR-2467-3p, hsa-miR-940, hsa-miR-6509-3p, hsa-miR-4640-5p, hsa-miR-6808-5p, hsa-miR-616-5p, hsa-miR-1305, hsa-miR-4750-3p, hsa-miR-4278, hsa-miR-373-5p, hsa-miR-4782-3p, hsa-miR-4433a-3p, hsa-miR-2909, hsa-miR-622, hsa-miR-6833-3p, hsa-miR-6777-3p, hsa-miR-4446-5p, hsa-miR-223-5p, hsa-miR-7703, hsa-miR-1267, hsa-miR-367-5p, hsa-miR-3130-3p, hsa-miR-372-5p,
hsa-miR-4692, hsa-miR-4659a-3p, hsa-miR-4423-5p, hsa-miR-1228-3p, hsa-miR-6790-3p, hsa-miR-891a-3p, hsa-miR-548f-3p, hsa-miR-186-3p, hsa-miR-6764-5p, hsa-miR-4726-5p, hsa-miR-1247-3p, hsa-miR-1224-3p, hsa-miR-619-5p, hsa-miR-147a, hsa-miR-30a-3p, hsa-miR-5000-5p, hsa-miR-1910-3p, hsa-miR-6778-3p, hsa-miR-4635, hsa-miR-125a-3p, hsa-miR-764, hsa-miR-501-5p, hsa-miR-6823-5p, hsa-miR-4661-5p, hsa-miR-15b-5p,
hsa-miR-6515-3p, hsa-miR-6734-3p, hsa-miR-4695-5p, hsa-miR-4478, hsa-miR-219a-5p, hsa-miR-650, hsa-miR-31-5p, hsa-miR-320a-3p, hsa-miR-26b-5p, hsa-miR-3667-3p, hsa-miR-4710, hsa-miR-4768-3p, hsa-miR-6499-3p, hsa-miR-208b-5p, hsa-miR-564, hsa-miR-6787-3p, hsa-miR-6514-3p, hsa-miR-640, hsa-miR-3934-5p, hsa-miR-500a-3p, hsa-miR-6131, hsa-let-7b-5p, hsa-miR-3123, hsa-miR-6832-5p, hsa-miR-6086,
hsa-miR-3614-5p, hsa-miR-3925-3p, hsa-miR-676-3p, hsa-miR-4701-5p, hsa-miR-2355-3p, hsa-miR-7113-5p, hsa-miR-194-3p, hsa-miR-4793-3p, hsa-miR-335-3p, hsa-miR-302f, hsa-miR-3664-5p, hsa-miR-548s, hsa-miR-3675-3p, hsa-miR-1-3p, hsa-miR-7160-5p, hsa-miR-138-5p, hsa-miR-6807-5p, hsa-miR-4797-5p, hsa-miR-6516-5p, hsa-miR-3187-3p, hsa-miR-6508-3p, hsa-miR-3166, hsa-miR-455-3p, hsa-miR-548a-3p, hsa-miR-3131,
hsa-miR-371b-5p, hsa-miR-6832-3p, hsa-miR-6823-3p, hsa-miR-24-3p, hsa-miR-204-5p, hsa-miR-1303, hsa-miR-6848-3p, hsa-miR-4753-3p, hsa-miR-4284, hsa-miR-589-3p, hsa-miR-6501-5p, hsa-miR-3612, hsa-miR-34b-3p, hsa-miR-1227-3p, hsa-miR-4662a-5p, hsa-miR-3176, hsa-miR-342-3p, hsa-miR-1207-3p, hsa-miR-6840-3p, hsa-miR-3926, hsa-miR-3909, hsa-miR-485-5p, hsa-miR-4684-5p, hsa-miR-6789-5p, hsa-miR-4639-3p,
hsa-miR-744-3p, hsa-miR-658, hsa-miR-6085, hsa-miR-7114-3p, hsa-miR-6885-3p, hsa-miR-4524a-3p, hsa-miR-6089, hsa-miR-4495, hsa-miR-3672, hsa-miR-4257, hsa-miR-6500-3p, hsa-miR-5589-3p, hsa-miR-129-5p, hsa-miR-4659b-3p, hsa-miR-588, hsa-miR-1236-3p, hsa-miR-4649-3p, hsa-miR-548c-3p, hsa-miR-4330, hsa-miR-4704-3p, hsa-miR-377-5p, hsa-miR-6511a-5p, hsa-miR-4768-5p, hsa-miR-4722-5p, hsa-miR-4455,
hsa-miR-4316, hsa-miR-4436b-5p, hsa-miR-5008-5p, hsa-miR-5690, hsa-miR-1234-3p, hsa-miR-208a-5p, hsa-miR-544a, hsa-miR-510-5p, hsa-miR-3652, hsa-miR-29c-3p, hsa-miR-1180-5p, hsa-miR-30e-3p, hsa-miR-7977, hsa-miR-197-3p, hsa-miR-1827, hsa-miR-548ar-3p, hsa-miR-6811-3p, hsa-miR-4685-3p, hsa-miR-5010-3p, hsa-miR-1248, hsa-miR-5089-5p, hsa-miR-548az-3p, hsa-miR-6893-5p
